ACR (Homo sapiens): relations recorded in curated interaction databases

ACR interacts with ATF2 (BIND) [PMID 15546613]; DENND4A (BIND) [PMID 14980218]; E2F1 (BIND) [PMID 11799066, 11799067]; E2F4 (BIND) [PMID 11799066, 11799067, 15525513, 15782160]; ESR1 (BIND) [PMID 16009131]; FOXA1 (BIND) [PMID 16009131]; GSK3A (IntAct/BioGRID) [PMID 30824926]; GSK3B (IntAct/BioGRID) [PMID 30824926]; H3-4 (BIND) [PMID 15680324]; HEATR6 (BIND) [PMID 16009131]; JUN (BIND) [PMID 15546613]; POLR2A (BIND) [PMID 15899964, 16009131]; PRKAB1 (BioGRID) [PMID 31900314]; RBL2 (BIND) [PMID 15525513]; RELA (BIND) [PMID 14527995]; SERPINA5 (BioGRID/HPRD) [PMID 7521127]; SP1 (BIND) [PMID 14980218]; TAF1 (BIND) [PMID 15899964]; TP53 (BIND) [PMID 14980218]; TP53BP1 (BioGRID) [PMID 22990118]; ZP2 (IntAct/HPRD) [PMID 11739644, 15950651]; ZP3 (IntAct/HPRD) [PMID 11739644, 15950651]; ZP4 (IntAct) [PMID 15950651].